# mitral valve morphogenesis

Organism: Bos taurus
Source: Gene Ontology annotations
Aspect: biological process
Evidence codes: IEA electronic annotation

The process in which the structure of the mitral valve is generated and organized.

Genes annotated directly: involved in, IEA (5):
DCHS1, EFNA1, BMPR2, ADAMTS19, TWIST1

Further genes annotated to more specific terms (1):
NOTCH1

Identifier: GO:0003183
Parent terms: is a atrioventricular valve morphogenesis; part of mitral valve development
Child terms with annotated genes: mitral valve formation (1)
